Organism: Bos taurus
Source: Gene Ontology annotations
Aspect: biological process
Evidence codes: IBA biological aspect of ancestor; IEA electronic annotation; ISS sequence or structural similarity

Genes annotated directly (4):
- CCL3 (chemokine (C-C motif) ligand 3): involved in, ISS
- CMKLR1 (chemerin chemokine-like receptor 1): involved in, ISS; IBA; IEA
- PROK2 (prokineticin 2): involved in, ISS
- S1PR1 (sphingosine-1-phosphate receptor 1): involved in, ISS; IEA

Genes annotated directly: involved in, IBA (4):
FER, RAC2, RNASE2, LOC112448555

Genes annotated directly: involved in, IEA (43):
ACKR4 CCR5 KIT CCR1 CCL1 GRO1 NCKAP1L CXCL13 CCR10 CCR7 CCR8 PTGDR2 PTAFR C3AR1 CCRL2 CCR9 CXCL16 C5AR2 CXCR1 ACKR3 CCR6 CXCL2 CXCR5 CXCL5 XCR1
LOC529196 PF4 CXCR4 CXCR3 CX3CR1 CXCR6 C5AR1 LOC112443512 CXCL8 CXCL3 CCR2 CCR4 CXCR2 PPBP ACKR2 CCR3 OR10J5 CXCL12

Genes annotated directly: involved in, IEA; ISS (4):
CCL20 CXCL11 CXCL10 CXCL9

Further genes annotated to more specific terms (149):
LOC504773 SEMA6D DEFB2 DEFB5 S100A9 CCL11 BCAR1 GPR183 DEFB6 PIK3CA ITGB2 ALOX5 SLIT2 PDGFRB PPIA FLRT3 A0AAF6YUG4 LOC100297044 RAB13 TNFSF11 DEFB10 SLIT1 SEMA3B HOXB9 CXCL17
CCL27 SEMA3E TAP CCL14 XCL2 LAP PIKFYVE LEF1 LOC100296670 DOCK4 CXADR TRPM4 RHOA CCL8 DEFB7 EPHB1 APOA1 XCL1 WNT5A LOC508666 HMGB1 FLT1 IL17RC CHGA ELMO3
CCL25 DEFB12 SYK LOC132344086 TREM1 EDNRB MET ANXA1 PLCB2 CCL4 SCG2 SEMA5B ELMO2 ARHGEF16 SRP54 A0A3Q1M0J5 BMP4 VEGFB JAML PLXNB3 DPEP1 G3MXI5 RAC1 A0A3Q1LIK8 CCL17
S100A8 NRP2 NRP1 FGF7 SLC12A2 PDGFA PTPRJ O18815 CORO1B VEGFA PTN NRG3 CCL16 SBDS LOC789175 FLRT2 PGF LOC112444617 NTN1 SEMA6A SEMA4B A0AAA9S2L4 DEFB13 PTPRO SCRIB
EBD CCL22 DEFB3 CYP7B1 LOC616364 GPR25 SEMA4A CCL2 SEMA3G PPIB CCL19 TRPM2 CCL5 CCL24 DEFB1 ANGPT1 RTN4RL1 FGF10 EFNA5 HMGB2 ALKBH1 PRKCD HGF SEMA4D CCL26
EDN2 SEMA5A LOC112442293 SEMA6C FGF2 SEMA3C AGTR1 ARRB2 CXCL14 P80343 SEMA3A GPR15LG HBEGF A0A3Q1ME63 PIP5K1A LOC112444619 EPHA7 CCL21 CX3CL1 CORO1A DEFB4A MSMP PLXNA4 CCL28

GO term: chemotaxis
The directed movement of a motile cell or organism, or the directed growth of a cell guided by a specific chemical concentration gradient. Movement may be towards a higher concentration (positive chemotaxis) or towards a lower concentration (negative chemotaxis).
Identifier: GO:0006935
Synonyms: taxis in response to chemical stimulus
Parent terms: is a taxis; part of response to chemical
Child terms with annotated genes: positive chemotaxis (47); negative chemotaxis (28); cell chemotaxis (140)
